Organism: Mus musculus
Source: TargetScan Mouse
Method: predicted from conserved seed matches in 3' UTRs; 8mer sites are usually the strongest, then 7mer-m8 and 7mer-A1

Predicted targets whose best site is 7mer-1a (2):
- C9orf72 (C9orf72, member of C9orf72-SMCR8 complex)
- Prdm11 (PR domain containing 11)

Predicted targets whose best site is 7mer-m8 (4):
Dnah2, Gtf2a1, Hoxa13, Hoxb8

Predicted targets whose best site is 8mer (6):
Ephb2 Skor1 Smpd3 Hk1 Top1 Commd1b

microRNA family: miR-1249-3p
